Organism: Gallus gallus
Source: miEAA, miRBase Chromosomes mature

microRNAs (2):
gga-miR-383-3p, gga-miR-383-5p

microRNA set: AADN04015343.1
